Organism: Homo sapiens
Source: Probes & Drugs

Targets (12):
- CYP3A4 (cytochrome P450 family 3 subfamily A member 4): biochemical pActivity 5.42
- FLT3 (fms related receptor tyrosine kinase 3): biochemical pActivity 6.26
- AURKB (aurora kinase B): biochemical pActivity 6.99
- PLK4 (polo like kinase 4): inhibitor; biochemical pActivity 8.55; cellular pActivity 7.92; drug target
- CYP2C9 (cytochrome P450 family 2 subfamily C member 9): biochemical pActivity 6.03
- CYP2C19 (cytochrome P450 family 2 subfamily C member 19): biochemical pActivity 5.85
- FGFR1 (fibroblast growth factor receptor 1): biochemical pActivity 5.96
- NTRK1 (neurotrophic receptor tyrosine kinase 1): biochemical pActivity 7.65; cellular pActivity 7.08
- TEK (TEK receptor tyrosine kinase): biochemical pActivity 7.3; cellular pActivity 6.93
- INCENP (inner centromere protein): biochemical pActivity 7.01; cellular pActivity 6.99
- AURKA (aurora kinase A): biochemical pActivity 6.57; cellular pActivity 6.29
- NTRK2 (neurotrophic receptor tyrosine kinase 2): biochemical pActivity 7.56; cellular pActivity 7.06

Compound: ocifisertib
